Organism: Homo sapiens
Source: Harmonizome dataset Pathway Commons Protein-Protein Interactions
Set type: interacting protein
Association: protein-protein associations from low-throughput or high-throughput protein-protein interaction data
Measurement: association by data aggregation

Genes (62):
DDA1, COPS4, LRR1, COPS5, KLHL8, BTBD1, HSP90AA1, CUL3, CRBN, SKP2, ERCC8, KLHL24, PPP2R2B, COPS7B, KLHL18, HSP90AB1, FBXO17, KLHL9, TOR1AIP2, DCAF1, NUDCD3, LRRC14, UBC, CUL1, KLHL13,
CUL2, NEDD8, BTBD9, COPS3, DCAF11, PPP2CA, GPS1, COPS6, CUL5, CKS1B, CUL4B, COPS2, KLHL20, UCHL3, KCTD3, FEM1B, CUL4A, ELOC, DCAF4, FBXW9, COPS8, DDB2, FBXO44, PPP2R1A, FBXO11,
KLHL42, ZYG11B, KLHL22, DTL, CLPB, DCUN1D1, BTBD2, COPS7A, FBXO7, SHKBP1, COPS9, FBXO22

Gene set: KLHL15
kelch-like family member 15. This gene encodes a member of the kelch-like family of proteins that share a common domain structure consisting of an N-terminal broad-complex, tramtrack, bric-a-brac/poxvirus and zinc finger domain and C-terminal kelch repeat motifs. The encoded protein may be involved in protein ubiquitination and cytoskeletal organization. [provided by RefSeq, Apr 2009] (NCBI Entrez Gene Database, 80311)
Link: http://www.ncbi.nlm.nih.gov/gene/80311
